Factor: Foxp3 (forkhead box P3)
Species: Mus musculus
Database: ChIP-Atlas target genes
Method: ChIP-seq peaks within 1 kb of the transcription start site, averaged over public experiments; at most 1,000 genes are listed

Genes ranked by mean peak score (1000):
Lztfl1, Ect2, Ccni, 2010109A12Rik, Knl1, Zbtb5, Pierce2, Ccpg1, Cic, Psmf1, Lrrc61, Hspbp1, Ldlrad4, Sspn, Aggf1, Hbp1, Os9, Art2b, Eola1, Mtmr14, Frg1, Leng8, Hdac5, Spty2d1, Hibadh,
Amz2, Otud1, Prr13, Bmal1, Rapgef6, Tprg1l, Crebl2, Tbc1d17, Akt1s1, Dusp1, Atxn7l1, Ilf3, Hexim2, Nudcd2, Hmmr, Tmem203, Ndor1, Asmt, Ercc3, Dhx8, Rmnd5a, Cstpp1, Txnl4b, Dhx38, Tpp2,
Polr2d, Prcc, Kmt5b, Tigit, Rbm39, Traip, Rab18, Coq8a, Pramel12, Tbc1d1, Xrcc4, Tmem167, Hjurp, A730008H23Rik, Klhl24, Tbc1d15, St8sia4, Tomt, Lamtor1, Ube2f, Sidt2, Polg2, Polr3b, Tmem94, Kiz,
Dnajc11, Zer1, Card6, Hexim1, Abhd2, Rlf, Tmem140, Ppp1r8, Crbn, Virma, Nudt9, Harbi1, Atg13, Tnfaip3, Auh, Eif3f, Nme1, Ube2b, Fdxacb1, Cfap68, Pot1a, Med7, Ndufs2, Tut4, Oasl1,
Ubald1, Chic2, Usp31, Il16, Mpp7, Mkrn1, Pex3, Adat2, Rgs1, Rnf145, Cltc, Rps29, Neil1, Lemd2, Tfdp2, Mcm7, Ap4m1, Cdk5rap2, Cnnm3, Prkcsh, Odad3, Wdr45, Pik3ca, Tmem222, Fmr1,
Mdm2, H2az2, Birc2, Ing3, Gm527, Ptpn22, Senp3, Tnks2, Btg1, Maff, Dst, Htra2, Calm3, Smad7, Spink10, Fbxo38, Mmut, Cenpq, Isy1, Ncapg, Batf, Pnrc1, Pigk, Ythdc1, Mrpl39,
Rbbp4, Frat1, Slx4ip, Mkks, Gpd2, Phip, Zbtb8os, Msh6, Szt2, Med8, Kti12, Prpf18, Sec11a, Art2a, Fbxl3, Zap70, Polr2a, Tcf4, Kdm5a, Chordc1, Uhrf2, Pcbp2, Supt4a, Dynlt2a2, Dynlt2a3,
Zfp560, Kmt5c, Psmb5, Wdr77, Atp5pb, Dnajb6, Pde4b, Zfp113, Ssbp1, Slmap, Srp19, Pgp, Cdkn2aip, Utp3, Sh2d1a, Ddx20, Timm21, Fbxo15, Gmfb, Nuf2, Nedd9, Wbp2, Esco1, Sh3gl1, Rora,
Map1lc3b, Pxk, Tpgs1, Eya3, Hnrnpf, Mxd4, Tnrc6b, Tcte3, Uchl5, Ro60, Ccdc63, Pcmtd2, Ctdsp2, Polg, Zfp408, Ift140, Cramp1, Zdhhc16, Exosc1, Bmp2k, Ermardl2, Aurkaip1, Stk11ip, Rnf44, Nadk2,
Cfap20, Adnp, Kdm3a, Ankrd11, Itk, Vta1, Gpn3, Fam216a, Bbc3, Nsmce1, Ift46, Foxo3, Ubl7, Zfp874b, Ndrg3, Ddx27, Vps33a, Cdk19, Vps26c, Cep120, Junb, Zfp91, Lpxn, Ermard, Abhd17a,
Mtf2, Narf, Phlpp1, Cradd, Lnpep, Anapc5, Rasgrp2, Rfx3, Gpr19, Etaa1, Tbp, Lancl1, Ermardl1, Brpf1, Tut7, Sephs1, Txnip, Gbp4, Zbtb40, Prdx6, Tmem106b, Oasl2, A130010J15Rik, Cited2, Atg101,
Zfp672, Mrpl44, Cactin, Smarcc1, Rbks, Babam2, Otud6b, Vkorc1, Kdm2b, Cenpu, Oga, Ubald2, Gna12, U2surp, Hectd3, Nsun6, Gabpb1, Cirbp, Ap1g1, Ypel3, Kat7, Urod, Prkce, Mis18bp1, Slc12a6,
Zcwpw2, Azi2, Aacs, Sugct, Mplkip, Yy1, Ccdc66, Napepld, Ski, Nanos1, Tmco6, Rwdd1, Stat1, Cxxc1, Tmem71, Ints10, Taf3, Arl5b, Tnfsf11, Jmjd7, Odad1, Xtbd1, Ifi27l2a, Ttc5, Insr,
Txndc15, Kmt2a, Sh3bp5l, Casp2, Xpa, Fhit, Eapp, Pip4p1, Frat2, Pnpla7, Mrpl41, Erlec1, Asb3, Spop, Rps6ka5, Nfyc, Ndufb5, Mrpl47, Maml3, Rcc1l, Il2rb, Arhgap15, Sfi1, Nfat5, Ppip5k2,
Gin1, Flad1, Zfat, Nsfl1c, D16Ertd472e, Tcf3, Rp9, Slc25a45, Zfp36l1, Sec23ip, Miip, Fv1, Gmfg, Nfe2l1, Stk11, Mis12, Derl2, Ppp1cb, Fmo5, Szrd1, Nceh1, H4c3, Dpy19l4, Prepl, Camkmt,
Tatdn2, Rbm25, Tspyl1, Slc39a10, Cnot10, Yipf2, Timm29, Eif2ak3, Psmd8, Rpl27, Rab6a, Diaph1, Ndufs7, Ankrd24, Opa1, Arid5a, Dhodh, Trmt10a, Mttp, Rsrp1, Sirt6, Sfr1, Hk1, Rasa1, Wdr25,
Wars1, Dusp6, Lrrc8a, Ccdc107, Calm2, Tes, Prpf40a, Arl6ip6, Arhgap30, Gtf2b, Adrm1, Lig4, Pik3cd, Txlnb, Ublcp1, Mbd1, Arhgap45, Usp36, Slc39a13, Fam3c, Abhd13, Scaf8, Ltb, Ddx18, Wdr18,
Sphk2, Cstf2t, Scrib, Zfp13, Fam151b, Srrt, Dmac2, Nelfa, Ctse, Btbd8, Rpl31, Rmc1, Golph3l, Mettl17, Limd2, Gorasp2, Bod1l, Ube3c, Sharpin, Maf1, Tbpl1, Hacd2, Cdc5l, Lrrc51, Vamp4,
Grk6, Eps15, Crebzf, Cyb5r3, Rdm1, Creld2, Ccnt2, Alg12, Rad21, Arih1, Eif4a1, Ctdp1, Def6, Morf4l1, Katnb1, Lbh, Mettl25, Ccdc59, Gpr18, Trim12c, Ccdc28a, Ist1, Sf3a3, Rpl18, Dcaf10,
Ikzf5, Acadsb, Samsn1, Urm1, Actr3, Slc35a1, Snrnp35, Nudt5, Cdc123, Snrpc, Sde2, Ifnar1, Chd8, Kdm5c, Setx, Crem, Ppp2r1a, Zc3h13, Amdhd2, Pias4, Akap13, Gne, Sypl1, Cops4, Tbc1d13,
Dock10, Tbl1xr1, Rpf1, Ddost, Ube2q1, Paip2b, Cct8, Fra10ac1, Zfp3, Ssh2, Ranbp2, Tespa1, Ficd, Rbm45, Cd3g, Tbc1d7, Clk1, Dars2, Atf7ip, Mrps33, Gid4, Ppp1r37, Eid2b, Ndufb3, Hycc2,
Mcrs1, Dcp1a, Stxbp4, Cox11, Zzef1, Cyb5d2, Kcnn4, Klf9, Zc3h6, Exosc5, Bckdha, Tomm40l, Apoa2, Mob1a, Mmaa, Nudt8, Chchd2l2, Vps36, Hmg20b, Prrg4, Rgcc, Mtres1, Tmem101, Nkap, Lamp1,
Uqcrh, Lrrc41, Exoc5, Ap5m1, Smim8, Setd1a, Rpl3, Zmym6, Pi4k2a, Yipf4, Phb2, Emg1, Cdkn2d, Uspl1, Gbp8, G3bp2, Snrnp27, Cep63, Anapc13, Jmy, Prdm4, Crebrf, Iscu, Mob4, Csnk1g2,
Chmp4b, Tex261, Mrpl30, Mitd1, Gm38396, Zfp97, Rps26, Tpk1, Khdc4, Tnfaip1, Ift20, Rpl37, Hif1an, Abhd8, Ambra1, Ino80c, Adprs, Ccdc124, Rhog, Grap2, Nherf1, Lss, Ints3, Nub1, Ap4e1,
Kctd5, Zfp607b, N4bp1, Aip, Eif4ebp2, Nr3c1, Mmadhc, Zfpl1, Cdca5, Hdgf, Setdb1, Zfp524, Fiz1, Tsc1, Tab1, Tctn3, Sema4d, Gabpa, Entpd1, Atp5pf, Trub2, Nup54, Icos, Riok1, Zfp148,
Aspscr1, Clec2d, Ints1, Ncbp3, Pon2, Dnajb12, Nt5c3, Galk2, Zfp658, Rab27a, Siral2, Gars1, Dnajc24, Tfap4, Arhgdib, Coq9, Ciapin1, Cdk11b, Cyren, Trp53, Pxmp4, Nus1, Cdc34, Iqgap2, Srrm2,
Rab5b, Tmem134, Chmp5, Bag1, Ndufs3, Kbtbd4, Frg2f1, Foxj3, Armc1, Etv5, Riok3, Cops2, Nop14, Grk4, Snrpd1, Dguok, Rasal3, Setd3, A430005L14Rik, Slc15a4, Plaa, Dhx33, Vamp3, Max, Anapc11,
Alyref, Ogt, Smim14, Dpagt1, Rrm1, Faim, Cdiptos, Cdipt, Kdm4b, Mapk14, Rbm48, Pex1, Gbp5, Xpo6, Mitf, Ifrd2, Gpr171, Ncbp2, Ncbp2as2, Rbsn, Tsnax, E2f7, Sfswap, Gale, Bcl2a1b,
Zfp397, Tor1a, Cbfb, Abtb1, Usp48, Lin52, Aldh6a1, Dhx40, Rps20, Med17, Morc3, Pigq, Nipbl, Dmap1, Supv3l1, Mrpl17, Get4, Wrap53, F2rl2, Mrnip, Rnf149, Dock2, Trim14, Mrps35, Eloa,
Dusp10, Akap11, 1700056E22Rik, Xrcc5, Pink1, Cenpa, Psmd3, Irf2, Dennd4c, Qtrt2, Ccdc191, Rspry1, Psme3ip1, Sec31a, Ep300, Zfp280d, Ipo8, Notch2, Ppp1r11, Tdp2, Acot13, Slc25a25, Birc6, Prpf39, Anks3,
Dnaaf8, Wdr70, Erlin2, Kifc1, Panx1, Lims1, Klhl20, Ppp1ccb, Ppp1cc, Dhx16, Srd5a3, Ost4, Hmg20a, Itgal, Wiz, Kbtbd7, Qtman, Zfp41, Aebp2, Zfp180, Ypel5, Ubb, Zfp212, Traf3ip3, Ccm2,
Grap, C87436, Gm4925, Arl1, Slc33a1, Mettl3, Cep128, Zswim6, Usp1, Cd96, Snrpb, Pskh1, Rab33b, Gpx4, Ptpa, Crat, Gtf3c6, Septin7, Sirt3, Psmd13, Cast, Rpl21, Fam53a, Slc20a1, Snrnp200,
1810024B03Rik, Ndufaf1, Mief1, Atad2, Ube2g2, Osbpl9, Rnf20, Rnf123, Cnpy3, Krr1, Ctnnb1, Rad1, Lax1, Brix1, Cdc50a, Exoc7, Gbp9, Maz, Nudt15, Api5, Mrps18c, Helq, Ankrd13c, Psmc2, Ythdf2,
Ddx46, Hnrnpul1, Peak1, Rpl34-ps1, Rpl34, Denr, Cage1, Hmgb1, Spout1, Saal1, Smarce1, Stard4, Fam98b, Rmnd1, Dcph1, Mxi1, Sesn1, Tsc22d2, Atg7, Bcl2a1d, Orc4, Mbd5, Tex14, Birc3, Dcaf1,
AI467606, Rnf26, Nr4a1, Rps17, Serf2, Itpkb, Ubn1, Glyr1, Alkbh3, Slc39a7, Rxrb, Lat, Clptm1, Top3b, Nsd3, Atg2a, Trim41, Polr2e, Kri1, Atp6v0d1, Dnlz, Med23, Atad2b, Xpnpep3, St13,
Kdm4c, Ddx24, Tmem167b, Dus1l, Noazfp, Lsm5, Lyrm7, Ttc4, Ccnk, Akt2, Ppil3, Nif3l1, Trmt2a, Ranbp1, Fbxo32, Vps13d, Lcp2, Ptpn4, Mrpl1, Nopchap1, Rps7, Ggnbp2, Colgalt1, Ankrd60, Tesk2,
Yars1, S100pbp, Serinc1, Uap1, Trappc9, Nup214, Ndufs4, Rnf220, Arhgap11a, Ctsd, Atp5mc3, Cep70, Tfpt, Prpf31, Asf1a, Gtf2e2, Utp25, Abcf1, Prpf6, Atf6b, Kmt2d, Zc3h15, Ulk2, Prpsap1, Rpl22,
Dnpep, Retreg2, Cnppd1, Epc1, Jakmip1, Nucb1, Armc8, AW549877, Cplane1, Dctpp1, Smarca2, Srebf2, Slc35a5, Eif2b3, Atg3, Akap10, Pten, Supt5, Npc1, Fbxw7, Uvssa, Hnrnpd, Utp6, Tpt1, Scml4,
Pgk1, Atg16l1, Herpud2, Egr2, Usp3, Cox18, Slc38a2, Yif1b, Mterf1a, Gtpbp3, Ptma, Ndufa5, Asb15, Malt1, Rab40c, Pnpla8, Kbtbd3, Aasdhppt, Rab8a, Pcnx3, Map3k11, Kdm5b, Cd28, Mfsd8, Prkab2,
Get1, Exoc2, Brd3, Letm2, Ap1ar, Sil1, Picalm, Creb1, Snrpd3, Gucd1, Rer1, Morn1, Kbtbd2, Knstrn, Actb, 2610008E11Rik, Pabpn1, Ypel2, Chd1l, Tox4, Rab2b, Naa35, Cox7a2, Zfp398, Zmynd8
